core part of the anterobasal nucleus
Mus musculus (genes given as human orthologs), Harmonizome dataset Allen Brain Atlas Adult Mouse Brain Tissue Gene Expression Profiles

Set type: tissue
Association: gene-tissue associations by differential expression of gene across tissues
Measurement: gene expression by in situ hybridization

High expression (1106):
PRKD3 CAMSAP1 HNRNPD TOMM20 C9orf152 PCYOX1 PKD1L1 KISS1R SSH3 KANSL1 SLC29A3 NOTUM NR5A1 ADAMTS1 SPINT1 ERP29 POLDIP3 GSTP1 EIF3H N4BP2L1 LTF NAB2 ANAPC5 QRFP RPN2
ZSCAN10 EXOSC7 ESYT3 DIO2 AHCY RPS7 FCRLA DAAM1 CFAP418 BCL2L14 FBXL20 PRRC2B IL17RE ZNF8 TMEM248 GOLGA5 CPLANE1 PKHD1 FBXO10 SND1 ODAD4 P3H3 UGT2B10 CLBA1 ALKBH8
EIF3I CFD VPS13C DPP7 GLOD5 C14orf119 NOL3 VTI1B PRPF3 RPS15 SDCBP2 DDX39B DDX19B PRKCSH DDX55 GTF2H2 MORN1 BRD3 S100PBP TUBAL3 G6PC1 REV3L RNF138 VKORC1L1 TAF12
CSPG5 ZNF346 CBX5 USP11 GRHL2 TRIP4 DNAJC11 NUP58 PARP9 SYNGR3 PLAUR ZHX1 SPTSSB ATOH1 GALNT1 SET STAG1 TMBIM6 COLEC11 COQ8B DHCR7 AGA FEZF1 CYP2F1 PRPSAP1
PLEKHA3 RIOX2 CTSS TARS1 NSUN2 GNAI2 MANSC1 TMEM150B OXNAD1 COG2 PXK AMIGO2 ABCC9 CRABP1 HDAC6 CELSR3 PCDHB2 CA8 NXPE2 LYRM2 NEO1 NAA30 CD8B ACP2 ETS2
SAMSN1 MTHFR SGPP1 POMC TUBG2 CSTA TMEM190 SERPINA3 TEAD2 EARS2 CAV3 VPS11 SMC5 TBC1D32 RPL5 MAJIN DDX31 NPY ISLR GRAMD1A RPS25 LMAN1L TXNDC5 CACNA2D1 REXO2
DYNC2H1 RETN ARR3 ISCA1 MLANA SMTN ADCYAP1 CXCL10 GPS1 ERP44 RPN1 CAAP1 RCCD1 ATG10 ALOX12B MTIF2 CPSF4 STON1 SMTNL2 IRF1 CSTF2 POPDC1 FAM193A KIF15 PECR
HNF4A HSD3B1 PDZRN4 MKLN1 CMBL TMEM9 TFCP2 B4GALT3 CYP2C8 RPL10 NUBP2 SLC33A1 HYCC1 RPL31 MCM3AP IGSF1 HPDL PLAGL1 TSLP CCN4 GPR149 ORMDL3 HEATR1 ARHGDIA SERPIND1
PARP8 CYB561D2 KMO GNPAT DISP3 TSLIG3B RABL2A SPINT2 KCNK2 HEMGN CNIH2 HSD3B7 GTF2H1 SLC22A13 MYL12B CUL7 STARD3NL OCSTAMP TMEM179 WASHC4 FAIM2 NCK2 CLDN22 TUB CDHR2
KMT5C NUP88 GPR17 OR4K1 MFAP2 UGT1A3 CHRM5 UMOD PLSCR1 NGB RPL11 BTG3 TP53RK RRH F3 EMC3 CNOT10 ZSCAN20 TM9SF1 DDRGK1 NXF1 MESD TOM1 PLSCR3 PUSL1
RAB27A PDIK1L USB1 RPS21 EIF4A3 VMA22 ARL2BP PLEK2 MYD88 SZRD1 RPP21 BARX2 JAM2 URB1 GPR85 IL4 MYO1F CRYZ IL17B MBOAT7 SRPX RDH16 HOXB6 ASCL2 LRR1
C12orf56 STAT3 UPF3B WDR72 MRPL32 HERC1 CNOT6L RPS24 MARVELD3 BRWD1 TRAPPC5 SLC68A1 FBXO21 RECQL5 MAEL CUL4A PTPRN RNF139 CDX2 C1GALT1 TSPAN10 DPH7 UBE2Q2 MLC1 RREB1
SLC26A8 RPL3L VIL1 SELL HYAL1 BLCAP LRRC8D MCM4 SPATS2 RNF180 CCDC78 TNPO3 TMEM176A SASH3 TMEM209 SMIM3 CPA1 SULT1B1 TREM2 TMEM220 CASTOR1 ENOX1 PPCDC HSD17B13 TRAF3IP2
PUS7L ISL1 SULT1C3 TMEM35A ZDHHC20 AGRP XXYLT1 IFIT1B SDHA KAZN LRRC45 AMHR2 CAMP UFSP1 KLK3 CHIA CDC73 MTMR10 DPH6 CLRN3 SASS6 SLC4A5 EGFL7 STAG3 LGALS8
PRKN MRPS23 ALPG CSNK1E ATG16L2 HOXD10 KRT8 PCDHB14 GPC3 NT5DC2 KDM4C ME2 SENP8 FNDC9 TMEM9B ADAT1 TAF9B ITIH3 SVBP NUCB2 FTCD SUB1 PCSK1N DNASE2 CD320
GK2 CLEC4G LCN2 SSBP4 USE1 TSLIG2 RGS1 CD5L BCL2L10 PLCD1 GATC RPL17 TMED4 VPS53 SKIC3 PRKG2 RAD9B MYOZ1 FADS1 MAGEB16 CDK5 ZCCHC18 ASCC2 CYP26A1 RBBP8
MEIG1 ESRP1 SDC4 ANAPC4 ALPK3 NAGA TAPBPL CDH4 GALM SLC67A2 ASB6 IFNAR1 AP4M1 SLPI OTP AIF1L ZAN SPMAP2 ENTPD6 PAK3 SLC5A11 RANGAP1 ALKBH3 XPC LGALS2
SLAMF1 DDX5 FSCN3 MKNK1 NDN LZIC SPTLC3 METTL22 TRIM28 MYO15A LAMA4 ZNF354A SIX1 SLC25A32 ERCC8 BMP15 CEP120 MASP2 NDUFV3 NIPSNAP3A VSIR TNPO1 AADAT GNB2 CLDN7
LAD1 LRRC42 TOP3B LYSET NIT2 CMTR1 TMEM128 GDPGP1 GET1 BEGAIN ATP13A4 UTF1 KPRP MYCBP IL1RAPL1 ZNF263 PEG10 TPPP3 ZC2HC1B MED7 HAP1 USP1 TMEM161B JMJD8 RYR3
GALNT16 MYPN LRRC40 PLXNA3 CXCR2 ADCY6 HCK ASB4 KEAP1 NAA80 TCEA3 PCTP SDSL LSM14A COPZ1 MMP7 IGF2BP1 TMEFF1 VIP FZD5 NATD1 PSMA8 KHDRBS2 ZG16 INO80
PITHD1 GSTZ1 AVP ZBTB5 TMEM186 TCTA NLRP5 RNPS1 NPY1R GCA DDOST TBC1D10C VPS37C RBPMS ANXA13 TEX9 MARCO CORO1C RS1 VCPKMT SRSF9 ALDH9A1 ARHGAP36 MATCAP2 RHBDD2
WDR46 GPRASP3 IFITM3 MEPCE HES7 DMTF1 GPC4 BBS10 ELOF1 OR4B1 RRP12 SFXN2 CMTM4 DPP6 TMPRSS11D PDIA5 PPP1R26 MPG FASTKD4 ENO4 GHSR OMP AIMP2 SLC16A13 CNN2
DPYD TMT1B TMEM208 FOXB1 AGL DOP1A PRKAR1B PAK1IP1 ZNF598 ZBTB22 TMT1A GCNT1 SSR3 VANGL2 LOX HTATIP2 ZNF565 TMEM185B MYG1 TOMM6 RNF186 INTS9 SSR4 IL27RA TRMT2A
EXT2 CD86 DCXR RARS1 DCLRE1B RIOK3 NLRX1 ADGRL2 PSAP SNRNP70 FAM53A FIBP FBP1 TIPIN RPF2 SGCE GARNL3 PEX3 POLA1 FMO1 RNF25 PPP4C UBE2T ITGAL MOGAT2
N4BP1 CTSV CARMIL3 AS3MT SDCCAG8 BBOX1 NSMCE1 MBL2 RIPK3 ANPEP HBS1L KCNV2 FOXJ3 MACIR ADAM28 SEMA4F ANGPT1 KRTCAP2 C17orf67 RPS12 SPATA24 GLMP WDHD1 AHR TMCC3
HOOK3 KIRREL2 EXOC6 AMPD3 APPBP2 CRYGS RLBP1 MOV10 MYCBPAP DEPTOR THAP2 TIMCC SLC2A4 MEST TOR1A CD99L2 SSR1 RIPPLY3 ZMYM4 DTX2 ARRDC1 WDPCP PGR ZSWIM3 OVGP1
SFT2D2 SPEF2 MPO P3H4 PPP1R9A DES TRDN DHFR MAIP1 RNH1 RPS19 TMEM106C ACOXL RPS6KA6 GET4 PCSK1 LMAN2L CHTF18 KCNIP1 ATPAF2 LRIG1 NCSTN DPF1 RGS3 SELPLG
SECTM1 GAL SAV1 HAUS8 SLC6A6 RAB22A NMUR2 RRS1 CYBB ILKAP ANGEL2 MACROD1 NR3C1 CRTC3 THAP1 PEA15 GRHL1 GTF2I TTC24 KISS1 POGLUT2 AGPAT5 TMPRSS11A MGAT1 IL13RA1
TAS2R40 STAT5B FBXO8 FOXC1 GOLM2 RYBP ARL6 P2RY6 SEMA5A TRMT11 ANKRD10 IGFBP1 DRC10 SDC2 VAT1L SPINK5 G3BP1 CD300LD BSPRY DEGS2 LRRC10 ZNF410 GTPBP10 SFSWAP GEMIN4
APOBEC3B LMBR1 LZTFL1 DNAAF5 SLC35F6 SCAMP4 TMEM219 DLK1 SLC17A2 EIF3M PHKB CDX1 ATP6V0A2 TBC1D23 USP27X CTSK VEZF1 UCK2 HEMK1 OR13A1 RNF144B MORC1 STXBP2 ATP1B1 RAB17
EIF2S1 TNFRSF8 SLC67A1 MRPS31 MMRN1 MIER2 RPL35A REPS1 PNPLA2 MED8 SSH1 BIRC5 PLIN5 CDK20 CTDSPL2 ZNF518A DCDC2 ECEL1 RCAN1 SLC47A1 MCFD2 SLC38A10 MTARC1 GNL2 ASB9
TANGO2 ESR1 FBXO6 METTL8 PRR5 MOSMO TXNIP MAGEL2 ART4 MRGPRX2 ERLIN2 MTTP EMC6 POLE3 HOOK2 INTS8 USP37 MFSD6L CIZ1 STEAP3 MATN4 OTOL1 ELF1 LRCH2 RTL5
TRO FAM217A EFHD1 RPL18A DDX39A ALDH16A1 COL9A2 NTRK2 HSPH1 BHLHA15 TEX28 JPH2 PFDN2 MTERF4 HTR3B C19orf47 NAPRT LRRD1 ACSL1 UGT2B28 GPR142 DGKG VAT1 JAM3 CNOT4
C1orf56 TRIM39 RBM17 SLC18A1 ENKD1 METTL18 BCL2L12 FASTKD5 PADI6 MACROH2A2 ADISSP TSR3 RSU1 SLC5A2 HSPE1 GRB10 PSMD4 SLC5A9 FCGR2A MPZL2 ZFYVE19 DTX1 MIOX MAPKAP1 RCC1
FUCA1 SLC25A35 PGM2 ANKS4B C1orf146 RESP18 ILF3 REC8 CCDC187 MAP3K1 GDF9 PANX3 ITK PRDM6 SLC5A3 PRPSAP2 CLCC1 RALB TRIL CMTM8 COMMD3-BMI1 NOC2L CEBPA P4HA2 VGF
MTNAP1 CHAC2 OXT DHRS7 RAD51AP1 MED21 ARMCX3 SENP7 PLXNC1 SLC20A2 TOR1AIP2 MUC15 GUCD1 CYB5B TMEM183A MAPKAPK5 PIERCE2 MYOCD RNASE1 LIME1 VKORC1 PTS CD44 CDH2 CES4A
EFCAB7 TMEM121 SLC15A2 SYTL5 ATG7 MTMR9 NUPR1 NSUN4 LIAS RFC4 JADE1 MKI67 RTL3 PODXL2 TSN EIF2B2 BRD1 AARSD1 GOLPH3L KLHL36 TIMP1 GPX3 RCBTB2 FBLIM1 UBE2A
DENND3 SLC22A17 CMPK1 NECTIN2 SLAMF7 TRIML1 ALOX12 GHRH ANKMY2 COL5A2 PLSCR4 CMSS1 EMP3 FASLG ORMDL1 PFKL FARS2 ZDHHC4 ADAMTS18 EIF6 CFAP68 KLF4 CYP21A2 DONSON AKR7A2
FAM162A TNRC6A ACTG1 LUC7L SLC36A4 MYCBP2 CIAO3 ZNF627 SST HDC TENT5A RAX SHQ1 DGCR2 TMEM176B CALR POLD4 FBP2 SLC46A3 CDK5RAP3 DYRK1B ARVCF AXL IGBP1 CCL2
KRCC1 ATG4A NPDC1 EIF4E3 EMCN MAGED1 KCNMB1 MYBBP1A RXRB TRPT1 ARL5B MS4A8 CYP1A1 LAMB2 MED27 HCRT RMI1 STON2 ECH1 TOR2A AR F2 RNF8 PRND ZNF267
CDRT4 AKR1B10 ARMC10 MARS1 SLC6A19 PPP6R2 HOXA3 DPPA4 INSL5 ACTL7B SLIT2 CCDC77 GPR50 C1orf54 GMPS STMN4 SWI5 ZMYM5 SLC35E4 ATIC CENPQ CD79A CDKN2C TRIM27 DAXX
FKBP6 PAPOLB DCPH1 AVPR1A SLC33A2 OPRL1 EPYC CA4 RNF170 HES1 GJB5 TNIP3 DYNC1LI1 DAPK2 FGFR3 AFF4 CRLF2 SMPD2 NAPEPLD FAM32A GIGYF2 RNF121 CST11 SYT5 YTHDF2
CLCA2 CLDN12 ACCS LARS2 ASPN PSMD14 GOLT1A C2 CRYBG2 SCARA5 BORCS7 PHETA2 NOP16 DPEP1 IFNE C16orf46 PNLIP NUF2 GNB1L THBS3 CINP GRAP2 CPNE3 TOP3A TERF1
TMEM179B TRA2B MNS1 PELI1 NUP43 NTPCR TXNDC11 BRINP3 CENPO LONRF3 TTC14 PAN3 SLC3A1 GTF3C5 SEC61A2 ARG1 DERA PPOX E2F1 NLE1 WSB1 DLX1 PLD2 COX7A2 CLN3
S100A6 B3GNT8 PTGER3 RABL3 YIPF5 KLK10

Low expression (495):
RPS19BP1, RHOBTB1, GSAP, HDAC9, ACTR6, SLC35C1, EIF2AK1, ANKS1A, CLMP, DIXDC1, DCAF6, PTCD3, TRIM14, ARL4D, FBXW7, TFIP11, ATXN3, PTPRE, KCNC3, TJP1, BMS1, BCOR, ZC3HAV1L, FN3K, RASSF5,
C15orf61, RARB, JMJD6, OR11A1, SCN4B, MBD3, SF3B5, KLF8, PI15, TNNC1, LOC101928220, ZNF592, LYPLA2, DMRTA1, CAP2, SF3B4, UIMC1, LGI2, NLN, SLC3A2, SNX5, C8A, CCDC43, RAB4A, GPR158,
HAPLN1, TRIM23, NDUFV1, TRIM16, PSPN, ORC2, ST3GAL5, OSBP, MESP1, JPH1, MLLT6, DIAPH1, RAPGEF2, FIZ1, INSRR, CENPL, CRYBB3, PCDHB3, ABHD17A, PTPN20, GCNT3, TBX20, ASCC1, PTK7, TIMM10,
PSME4, IBSP, STRN3, ZKSCAN3, TBC1D31, ATP5MJ, RABEP1, RAI1, UQCC6, TRNAU1AP, FURIN, SUN2, ACBD7, REEP1, RGS7BP, BCL2L15, MRPL54, IL17A, SLC25A13, YES1, PLAU, MTHFS, MRPL33, UBAC1, ZDHHC8,
SYT7, SEC23A, STK39, ZSCAN30, PRDM2, FMR1, CCNI, THEM6, SGF29, GRIN1, ADRA1D, FNDC4, GLT1D1, PTTG1, ZAR1, KRT16, INPP5E, PPAT, ZFTRAF1, SS18L2, ZNF212, C17orf75, TRADD, COIL, MME,
CDK16, SMARCC1, RGS6, FGF21, TRNP1, PTCHD4, PRRG2, NSMF, POLR1E, SORD, YIF1B, MINDY3, ASXL1, ORC1, IGF1R, TCEAL5, MON1A, TTC9, KDM3B, CDK11A, ANXA11, TUSC1, CCDC186, PANX2, VGLL3,
NABP1, ZFC3H1, EIF2A, PRMT9, ARSJ, RB1CC1, IFT20, LOC100132146, SFMBT2, PITRM1, BUD13, TRMT2B, MYPOP, SPHKAP, WARS1, TNKS, ARPP19, PSRC1, NXPE3, RMDN3, KCNJ1, ZBTB33, KRT32, HECA, POLR1B,
LRRTM3, MUC5B, AKAP6, STIL, ATP5MG, ZBTB17, GLS2, KLHDC7A, KPNA2, C11orf87, VAX2, GID4, FLT4, JAK1, QTMAN, POFUT4, KLK14, GNB5, TBC1D22A, PCDHB11, TOMM40L, UNC79, PYGO2, LPCAT2, TAF1B,
EIF5A2, ZZZ3, ADARB1, PCDHB8, HEXA, MDH1B, TMEM42, NUDT19, PARP1, SELE, TBC1D5, H1-0, YAE1, MTCH2, CPEB3, DPM1, SACK1D, CCDC85B, MPC1, CORO6, TEKT3, ROR1, RAPGEF5, SHPK, TPCN1,
SAMM50, EFR3A, FMO3, TLK1, SEC14L3, TLK2, MRS2, PDS5A, NAXE, PPIL4, KCNA1, GPSM1, TMEM177, TTC28, AMN1, EHD3, SFMBT1, AGK, ZFTA, KIAA1217, GPRIN3, DOCK8, FAM170A, PURB, MBLAC2,
PDCD2L, KCNS2, PRRT3, EPC1, SLC75A1, SNX32, FBXO27, MAX, DAZAP2, ACSL4, RASL12, KHDRBS1, ACVR1, MEF2A, PRPF40B, CXXC5, FKBP8, SLC35D3, MARCHF9, ACACA, ASB13, TMEM165, PTGES, LZTS2, OTOP2,
HMGCR, DHX38, PXMP2, MOB4, GTPBP3, ACER2, ATG16L1, KLHL38, EEF1AKMT1, ELP1, RNF34, EAF1, H4C16, PROS1, CBR4, HECTD1, PC, IQCJ, IMPA1, TULP1, RHOU, LIPE, SLC29A4, HOXC10, FEM1B,
WDR20, RAB11FIP5, PSMD11, INPP5J, KMT2A, CACNG7, DEXI, MAP3K13, CLVS1, NUP155, CCSER2, BABAM1, RRAGD, NLRP6, CDK6, THAP12, TNK2, SELENOI, PIH1D1, EEF1AKMT2, COPS9, ACKR3, SCIN, LARP6, TSC22D2,
DPH1, RGS20, PTPN21, BRD2, PTPN4, NCBP1, PPARGC1B, PKLR, RECQL, PNPT1, ZNF526, DVL3, NAPG, LACTB, YWHAG, EGR2, JAKMIP2, ILRUN, PPP1R2, SLC7A2, MROH6, NHSL1, MIEF1, ARHGEF11, YBX2,
OXR1, SGCD, OLA1, RAB11B, ZBTB6, TMEM151B, KRT76, RAB37, ARMC6, PSMD13, RIC8A, NPR1, CEP152, NCAPD3, GABPB2, GOT2, ADPRHL1, NKIRAS1, MYO18A, TIGAR, ORAI3, TET1, CACNG3, DDX1, LYST,
ZBTB38, TMED5, GFI1, PSIP1, CCDC102A, FUT2, ABCA7, KLF10, ARB2A, SUPV3L1, FKBP2, OCIAD1, TTC19, SCAI, MGST3, TMTC2, C1orf216, SMIM7, CNOT11, NPEPL1, MTMR1, IPO7, KCNJ14, PLCH1, FAM131B,
EIF5B, OARD1, GPD1, C1QTNF5, CNTRL, AFAP1, NCEH1, ZBTB10, MMP10, C1QTNF12, C11orf52, NDRG4, CDH19, GPCPD1, TMEM98, COX14, OR13D1, POLG, ZNF18, MSH2, FNDC5, CFAP126, C1orf162, RAB11FIP4, ABCC8,
PGAP6, PRR32, TP53INP2, TCHHL1, HOXB5, AGTPBP1, FUT9, SRARP, RMP64, WNK2, KCNJ11, PPP1CB, ANKRD26, GALNT9, YIPF1, C4orf36, GLRX, C18orf32, UQCRHL, IFNGR2, JMJD4, SEMA3E, DSTYK, KHDRBS3, JPT2,
ANKRD34C, MGAT5B, NPRL3, IPO11, INIP, ARHGAP10, MICAL2, EXOC3L1, PPHLN1, MCCC1, B4GALNT3, AKR1E2, NDUFB6, CKM, NMNAT2, POLDIP2, BTBD6, DDX59, OR5I1, PDE12, MRPL34, ARID4B, DOCK9, PALS2, NUP85,
DOT1L, KRT12, PPM1J, CETN1, SEC23IP, ANKZF1, TRAK1, BLOC1S4, MPHOSPH8, PPP2R2D, FUT1, XPOT, WDFY2, LIN7A, UBALD2, BTBD10, FES, NSMCE2, CA1, TSEN54
